# Progressive Familial Heart Block Type I

Organism: Rattus norvegicus
Source: Rat Genome Database disease ontology annotations
Evidence codes: ISO sequence orthology

Genes annotated directly (1):
- Scn5a (sodium voltage-gated channel alpha subunit 5): ISO from ClinVar PMID:10508990; ISO from ClinVar PMID:29892087

Further genes annotated to more specific terms (1):
- Trpm4 (transient receptor potential cation channel, subfamily M, member 4)

Identifier: DOID:9009094
Synonyms: PFHB1; PFHBI; progressive familial heart block type 1
Parent terms: is a progressive familial heart block
Child terms with annotated genes: progressive familial heart block type IA (2); progressive familial heart block type IB (1)
